Organism: Homo sapiens
Source: Rat Genome Database disease ontology annotations
Evidence codes: EXP inferred from experiment; HEP high-throughput expression pattern; IAGP association of genotype and phenotype; IDA direct assay; IEA electronic annotation; IEP expression pattern

Genes annotated directly (28):
- ACE (angiotensin I converting enzyme): IAGP PMID:11168787; IEP PMID:183595; IEA from GAD PMID:15118671 | disease progression, IDA PMID:6287584 | severity, IAGP PMID:18496980; IAGP PMID:29229112
- AGTR1 (angiotensin II receptor type 1): IAGP PMID:20560294
- ANXA11 (annexin A11): EXP from CTD PMID:19165924
- BTNL2 (butyrophilin like 2): EXP from CTD | susceptibility, IAGP from OMIM; IAGP PMID:22991420
- CCL17 (C-C motif chemokine ligand 17): IEP PMID:17949965
- CCR2 (C-C motif chemokine receptor 2): IAGP PMID:18513341
- CCR5 (C-C motif chemokine receptor 5): IAGP PMID:18311470
- CD14 (CD14 molecule): IEP PMID:20430603 | susceptibility, IAGP PMID:20430603
- CDKN1A (cyclin dependent kinase inhibitor 1A): IEP PMID:12885947
- CFH (complement factor H): susceptibility, IAGP PMID:23497844
- CHIT1 (chitinase 1): disease progression, IEP PMID:17631992
- CMA1 (chymase 1): IAGP PMID:16446531
- CTLA4 (cytotoxic T-lymphocyte associated protein 4): IAGP PMID:14620161
- CTSS (cathepsin S): treatment, IEP PMID:32476947
- HLA-B (major histocompatibility complex, class I, B): susceptibility, IAGP PMID:23808178
- HLA-DPB1 (major histocompatibility complex, class II, DP beta 1): EXP from CTD PMID:14508706
- HLA-DQB1 (major histocompatibility complex, class II, DQ beta 1): susceptibility, IAGP PMID:9659531
- HLA-DRB1 (major histocompatibility complex, class II, DR beta 1): EXP from CTD PMID:14508706 | susceptibility, IAGP from OMIM; IAGP PMID:14508706; IAGP PMID:22991420
- HP (haptoglobin): IEP PMID:17446058
- IFNA17 (interferon alpha 17): susceptibility, IAGP PMID:15004750
- IL18 (interleukin 18): EXP from CTD PMID:16100009 | disease progression, IEP PMID:17015003
- IL23R (interleukin 23 receptor): susceptibility, IAGP PMID:21846945
- PRDX5 (peroxiredoxin 5): HEP PMID:22837380
- PTGS2 (prostaglandin-endoperoxide synthase 2): IEP PMID:14511257 | susceptibility, IAGP PMID:19042116
- SFTPD (surfactant protein D): IEP PMID:20151281
- SLC11A1 (solute carrier family 11 member 1): EXP from CTD PMID:16597321; IAGP PMID:22160516
- SOD2 (superoxide dismutase 2): EXP from CTD PMID:10673208
- TGFB1 (transforming growth factor beta 1): EXP from CTD PMID:17785866

Shown not to apply (1):
- AGTR1 : no association, IAGP PMID:21319597

Further genes annotated to more specific terms (37):
ABO, ADA, BDNF, C3, CCL19, CCL5, CCR7, CFTR, CHI3L1, CRP, CXCL10, CXCL11, CXCL5, CXCL9, CXCR3, DEFB1, DEFB4A, EGR1, GC, HMOX1, IL15, IL18R1, IL1RN, LTA, MUC1,
NGF, NOD2, NOS2, NR3C1, NTF3, NTRK1, SFTPA1, TLR2, TNC, TNF, TNFRSF1B, VIP

Disease: sarcoidosis
A hypersensitivity reaction type IV disease characterized by the growth of collections of inflammatory cells (granulomas) in multiple organs.
Identifier: DOID:11335
Synonyms: Besnier Boeck disease; Besnier Boeck Schaumann Syndrome; Boeck's Disease; Boeck's Sarcoid; Boeck Disease; Boeck Sarcoid
Parent terms: is a lymphoproliferative syndrome; is a hypersensitivity reaction type IV disease
Child terms with annotated genes: uveoparotid fever (1); pulmonary sarcoidosis (41); Early-Onset Sarcoidosis (1)
